Organism: Bos taurus
Source: Gene Ontology annotations
Aspect: biological process
Evidence codes: IBA biological aspect of ancestor; IEA electronic annotation

Genes annotated directly (1):
- POLR2M (RNA polymerase II subunit M): involved in, IBA; IEA

GO term: maintenance of ER location
Any process in which the endoplasmic reticulum is maintained in a specific location within a cell and prevented from moving elsewhere.
Identifier: GO:0051685
Synonyms: maintenance of endoplasmic reticulum localization
Parent terms: is a endoplasmic reticulum localization; is a maintenance of organelle location
